Organism: Homo sapiens
Source: ChEA3 tissue library, colon
Content: genes co-expressed with the factor in samples of this tissue

Co-expressed genes (300):
RP11-578F21.1, IMMP2L, ARL14EP, ATAD2, POT1, POMP, MAGOHB, NUDCD1, NOL11, EXOSC8, LIN7C, C19orf33, ZNF138, G3BP1, ERGIC2, MRPS10, CCDC33, PFDN4, ATP6V1B1, SAMD12, TANK, UBE2V2, RPP30, POLR3F, GPR158,
NMUR2, CCDC198, CDK8, CDKN2A, IRS4, TXN, EIF3B, SSBP1, SYNGR4, UCHL5, PTRH2, BRIX1, GTPBP8, XPA, SVIP, SUV39H2, HSPA9, THUMPD2, IRX2-DT, XRCC4, SLC39A10, ASPHD1, RP11-54D18.4, VPS29, NDC80,
PDCD5, ACTL6A, TTC17, ATPSCKMT, PRPF40A, MSANTD4, PDCD10, FANCB, MRPL13, FERRY3, CENPK, STN1, GPR152, HNRNPA1P21, PAIP1, TSGA10, CHCHD3, PUM3, SYT8, RPL23, ZNF607, GPR19, ZNG1F, HNRNPA1P55, RPS26,
CFAP300, CALB2, RDM1, RP11-277P12.6, TRNT1, SLF1, RPAP3, DHX15, DCAF13, PIBF1, DSCC1, GUF1, RIBC1, WDR33, NSUN2, POLQ, DUS4L, ZFAND1, EEF1E1, SFT2D1, EMC2, MRPS30, UTP23, TMEM237, HDAC2,
RPL27A, LCN2, MSL3B, THOC2, GJB7, AKIP1, ZNF860, SEC61G, NUP62CL, RAD51B, OSGEPL1, RAD51AP1, FAM216A, RP11-315D16.2, LRIF1, AADACP1, TATDN1, ZNF852, FANCI, DCUN1D4, PSMA4, POLR2D, MIX23, TAF2, RELL2,
CNIH4, METTL15, FNDC11, CKS1B, ANAPC10, CENPU, SLC16A4, SRSF10, OR51E1, TRMT11, HELLS, TMEM243, GLMN, NANP, HNRNPA3P3, MRE11, ANXA4, CENPN, POLR2K, FIRRM, VRK2, PRMT3, POC5, EFCAB7, NAA35,
KIAA1586, PRIM1, SNX5P1, TEX30, RP11-22B23.1, BLOC1S5, DCUN1D5, UBE2T, OLA1, DCUN1D1, MRPS33, MTHFD1, FSBP, RFC3, FSD1L, HMGN2P4, DHCR7, RPL37, TPM3, IQCB1, HOXC4, ORC5, RASSF10, ZNG1C, C11orf98,
CLCN1, HIKESHI, INSIG2, MND1, RBM41, PHB1, LDAH, ARLN, TIPIN, FAM133B, NOL8, PCID2, HACL1, FAAH2, RPP40, KLRC3, CETN2, THAP10, LSM8, ALG8, DNAJC24, ZW10, FANCL, EIF3H, LIPE,
OBI1, CHCHD6, GAR1, CEP295, DPH5, ACTN4, IFT80, MRPL36, LCE1E, RSL24D1, ACYP1, RPE, RTKN2, MRPL57, ST13P11, CCDC138, TDRKH, SGO1, FAM185A, WBP4, CBX3, CENPQ, HNRNPRP1, USP45, C11orf65,
TOM1L1, NSMCE2, CHCHD7, E2F6, SF3A3, HTATIP2, GLRX2, TBK1, RNF43, HNRNPC, EIF3J, YEATS4, MNS1, SULT2B1, PARPBP, CEP72, IFT74, ENY2, CTTN, JSRP1, WDR70, ACACA, RPP38, PMCH, ZRANB3,
COXFA4L2, SSX2IP, NUDC, UPK3B, PLRG1, LARS1, TMEM18, PCNA, BTF3L4, RNF32, CFAP100, UGGT2, CENPH, DNAJC19, CEP57L1, ALX1, NSDHL, HNRNPCL4, TUBGCP5, PSMD12, ZNF749, THNSL1, ANXA9, PRR4, VPS33A,
NDC1, MLF1, ZNF484, CDC45, SASS6, CEP57, PMS1, IMMP1L, PALB2, SFTA2, HEATR1, NEIL3, TIMM8A, RP1-34B20.21, BHLHE41, RRP15, KNSTRN, NUP58, WDR76, NELFCD, RAD51, PLEKHA8P1, LSM6, MTREX, IL36R

Transcription factor: ZNF572 (zinc finger protein 572)
